Organism: Homo sapiens
Source: ChEA3 tissue library, muscle
Content: genes co-expressed with the factor in samples of this tissue

Co-expressed genes (300):
HADH TMEM143 PHYH CTDNEP1 DBNDD2 ATPAF1 AVPR2 SMDT1 GOT2 AKAP7 LRRC20 CACNG6 CMBL CLYBL QDPR UBE2B RSAD1 DYNLL2 HOXA10 NKAIN1 EIF4E3 ASB12 ZNF784 MFNG CACNG1
DMTN TM6SF1 ALDH5A1 NIPSNAP3B SYPL2 TMEM52 LTAP1 SAMM50 FOXO4 PLAAT1 MESP1 SIRT3 SLC25A11 HOXC9 HOXC10 CHRNA10 SLC24A3 FHL3 C11orf71 ARX TSPAN7 FXYD1 ECH1 MRPL16 SDR39U1
MDH2 SLC37A4 SCN1B ENSA SCN4B OSBPL1A COX4I2 ST3GAL3 COQ3 SOX18 GAMT MAOB NDUFS2 PPM1J HCCS PDCD2L ACADS UBL4A PIP4K2B MYOZ3 TMOD4 DNAJB6 ILRUN UBE2D4 FAM78B
COQ2 FITM1 SHISA4 ACADM LMO1 TCF15 LBX1 TMEM38A ADSS1 FASTK WDR62 IMPA2 DHPS CLEC14A PPP3CB PPP1R1A CA2 PTGES3L RTN2 SRRD COX5A GIMAP7 LDHD ST6GALNAC2 ZNF853
CS COX6A2 CRAT C22orf39 FKBP3 FBP2 MRPS24 DUSP26 CBX7 STBD1 HIF1AN MAP6D1 DUSP28 TRAP1 COQ10A DLD BTBD6 SDHC DHRS11 FAM220A GIMAP1 RNF128 ZNF768 TAL2 PEX5
MACROD1 NIPSNAP2 HIRIP3 GPIHBP1 ECHS1 CDNF COQ9 DYRK1B MAF1 DEXI UBAC1 NMNAT3 HJV ACAD8 MRPL38 CYC1 NGRN TBX1 C6orf136 GNPAT VDAC3 ANKRD46 LSMEM1 KLHL38 FAM50B
ENDOG HTATSF1 ALDH4A1 DUSP29 MB RPIA VPS4A NFS1 TAFAZZIN CD300LG S100A1 RPP25L PLPP7 STK25 PDK2 STAC3 ETFA SNAPIN AKTIP KCNA7 CUTC MTARC2 CA4 UBE2D1 ACADVL
PRSS56 TMEM273 SPRYD7 HIGD1B SUCLA2 CNKSR1 POPDC3 KBTBD13 NLRX1 DENND4B SNX20 MRPS18B UPK3A SMCO1 PGM1 GYG1 KANK3 NDUFS3 KCNJ12 PREP GIMAP6 MECR ORAI1 ACTA1 SEMA6C
LYRM9 FECH LRRC14B KCNS3 PLA2G4F PPTC7 IDH2 PTGDR2 CCDC69 ANKRD23 UBE2QL1 HIBADH SNRNP25 TRIM50 IPO13 GMPR TEF PCMT1 ACHE CNNM4 XTBD1 YIPF7 GRSF1 CLIC5 LSM10
OXA1L GPT2 PROB1 DVL1 USF2 PEBP1 COQ6 FXN NATD1 RAB4A EEF1A2 EMC6 TMIE FAM89B FHOD1 ATP5MC2 ASB10 NDUFB10 UQCRFS1 NUDT8 DUSP13B FUZ ARAF UBE2G1 NEURL1
NT5M DNASE1L1 PAQR4 TECR PMF1 RNF157 FAM47E-STBD1 FBXL17 TMEM233 MED24 MAP2K7 CHCHD4 SUCLG2 RNF10 RPL3L GID4 PLPBP IMMT NDRG2 CKM MRM3 CIMAP1D VAPB AGMAT HDAC11
SH2B2 ACO2 LINGO4 TNNC2 DBNDD1 DCUN1D2 PHKG1 C19orf47 TLE2 ANK1 KLHDC3 NDUFV1 AK3 UBL7 SLC35A4 GSTM4 MIF4GD HADHB SLC25A12 GPN3 MYOZ1 ADHFE1 RPUSD4 UNG ESAM

Transcription factor: DMRT3 (doublesex and mab-3 related transcription factor 3)
